GO0042809 vitamin d receptor binding
Homo sapiens, miEAA, miRWalk GO mature

microRNAs (57):
hsa-miR-31-5p hsa-miR-125a-5p hsa-miR-208a-3p hsa-miR-186-5p hsa-miR-484 hsa-miR-221-3p hsa-miR-151a-3p hsa-miR-17-5p hsa-miR-103a-3p hsa-miR-335-5p hsa-miR-766-3p hsa-miR-21-5p hsa-miR-505-5p hsa-miR-18a-3p hsa-miR-185-5p hsa-miR-615-3p hsa-miR-197-3p hsa-miR-374b-5p hsa-miR-205-5p hsa-miR-92a-3p hsa-let-7f-5p hsa-miR-326 hsa-miR-302a-3p hsa-miR-96-5p hsa-miR-378a-3p
hsa-miR-30a-5p hsa-miR-196a-5p hsa-miR-181b-5p hsa-miR-30b-5p hsa-miR-423-3p hsa-miR-193b-3p hsa-miR-99a-5p hsa-let-7c-5p hsa-miR-24-3p hsa-miR-1303 hsa-let-7a-5p hsa-miR-346 hsa-miR-23b-3p hsa-miR-16-5p hsa-miR-532-3p hsa-miR-30c-5p hsa-miR-125b-5p hsa-miR-10a-5p hsa-miR-106b-3p hsa-miR-100-5p hsa-miR-122-5p hsa-let-7e-5p hsa-miR-320a-3p hsa-miR-324-3p hsa-miR-26b-5p
hsa-miR-454-3p hsa-miR-98-5p hsa-miR-877-3p hsa-miR-877-5p hsa-miR-744-5p hsa-miR-425-5p hsa-let-7b-5p
